Disease: Negativism
Species: Homo sapiens
Database: DisGeNET, all sources
UMLS: C0027562
Class: Individual Behavior

Score 0.1 to 0.3 (12):
AKT1, CHI3L1, COMT, DRD3, HTR2A, MTHFR, SYN2, APOL2, DISC2, RTN4R, APOL4, DAOA
